Organism: Mus musculus
Source: ChIP-Atlas target genes
Method: ChIP-seq peaks within 1 kb of the transcription start site, averaged over public experiments; at most 1,000 genes are listed

Genes ranked by mean peak score (1000):
Lemd2, Prkcsh, Odad3, Spink10, Fbxo38, Cradd, Txndc15, Pgk1, Yy1, Usp31, Slx4ip, Mkks, Tpgs1, Gtf3c6, Slmap, Rcc1l, Cxxc1, Lpin1, Cdk5rap2, Map1lc3b, Szrd1, Hacd2, Pak1, Farsa, Chtop,
Rab7, Morf4l1, Rpl13a, Tomm40l, Apoa2, Zfp37, A430005L14Rik, Uqcrh, Lrrc41, Asmt, Fpgs, Nr2f6, Vangl2, Ccdc124, Pou5f1, Supt5, Creld2, Alg12, Ccdc167, Khdc4, Ndrg3, Tbc1d17, Akt1s1, Vps35l, Clcn4,
Cep350, Pcdhb16, Lrrc26, Tor1a, Psmb5, Hnrnpul1, Napepld, Ech1, Ptpa, Crat, Mcmbp, Exosc2, Kat7, Syne3, Ccdc150, Phb2, Emg1, Mtf2, Cnnm2, Sspn, N4bp1, Tnrc6c, Nrarp, Bend7, Emb,
Usf1, Mt2, Trim25, Frat1, Oasl1, Mettl3, Ptma, Mtg1, Ndufs2, Zc3h6, Rps29, Eapp, Ndufb5, Mrpl47, P4ha1, Nelfa, Exoc7, Pipox, Eif4g2, Prr14, Mrpl44, Cdca7, Elob, Kcnk13, Rps27rt,
Rab13, Cirbp, Srgn, Banp, Dync2i2, Knstrn, Nr3c1, Ptbp1, Srsf3, Zbtb11, Kat6a, Ap2m1, Btbd8, Tex14, Ap3d1, Ap1g1, Pcif1, Thbs2, Dedd, Npas4, Upp1, Ccdc174, Cpsf1, Tmem80, Deaf1,
Trappc2b, Actr8, Tango6, Sox2, Washc4, Eps15, Kansl3, Mrpl52, Rrm1, Dnajc7, Hnrnpd, Tra2b, Gabpb2, Son, Gart, Rdm1, Drg2, Tti2, Dus1l, Nfat5, Phf8, Mettl23, Tjp3, Cuedc2, Crebzf,
Zfp524, Or8b49, Fiz1, Rab6a, Zc3h4, Tssk6, Pnrc2, Ndufa13, Nab2, Ldb1, Cd38, Spg11, Cenpu, Erdr1x, Cacng2, Nfix, Strn4, Ndufs7, Fkrp, Xpo6, Zfp882, Bscl2, B4galt7, Kmt2a, Prepl,
Mrpl21, Ighmbp2, Camkmt, Sfpq, Daxx, Ppp1r21, Nfyc, 4931414P19Rik, Fra10ac1, Rpf2, Shld1, Gdpd5, Srek1, Ufc1, Srsf2, Txnl4b, Dhx38, Cerkl, Lmo7, Pnpla6, Mtif2, Zfp672, Sh3bp5l, Retreg2, 5730455P16Rik,
Atxn7l2, Arid1a, Trap1a, Mettl25, Ccdc59, Kif21a, Acyp1, Imp4, Vma22, Zbtb39, Sugct, Mplkip, Sfi1, Gstm7, Rsrc2, Kntc1, Wdr18, Vmn2r4, Rpa2, Sall2, Zcchc4, Syncrip, Fubp1, Dnajb4, Pdss1,
Hdac7, Slc39a7, Rxrb, Puf60, Ube2j2, Mtdh, Zfp143, Tcim, Ddx5, Otud7b, C9, Zfx, Fam193b, Tdrd3, Slx1b, H4c4, Scamp4, Adat3, Polb, Prpsap1, Etl4, Adk, Sap30, Chdh, Slc33a1,
Prdm1, Acp2, Cacybp, Cdc16, Cipc, Med25, Dpagt1, Slc39a9, Rab22a, Msx1, Erh, Znrf1, Gtf3c3, Dars2, Rab33b, Usp30, Denr, Chordc1, Zbtb40, Uspl1, Nme1, Fam117b, Usp29, Peg3, Cdk5rap1,
Usp2, Frat2, Stat6, Slc39a8, Casz1, Acsf3, Zfp9, Zscan26, Ybey, Stx16, Sec22b, Mcm3ap, Tmem101, Crk, Phc1, Caml, Ing4, Trp53bp1, Sphk2, Vamp1, Sdf4, Fbxl19, B3galt6, Naaa, Ddx39b,
Ctnna1, H4c12, Negr1, Dpy19l4, Zscan12, Epc1, Polg2, Plin3, Pla2g6, Ap2b1, Adnp, Rbm25, Cfap298, Tmem131, Qrich1, Eid1, Dcp1a, Smg8, Hexim2, Cdc45, Ppia, Pcf11, Ube2g1, Nup35, H4c18,
Cer1, Ccng1, Tia1, Ptcd2, Mrps27, Map1s, Lix1l, Nras, H4c14, Wdr74, Hnrnpa3, Zfp207, Mrps31, Mpdu1, Stmn1, Znhit1, Plod3, C2cd5, Zc3h11a, Zbed6, Slain2, Nrxn3, Mrps10, Fbxo42, Dmap1,
Calm1, Phax, Celsr3, Aldh7a1, Rad54l2, Fuz, Cnot1, Fbxo21, Cstf2t, Zfp617, Fam107a, Pcm1, Etfbkmt, Mrpl39, Ifnz, Abhd10, Igfbp5, Fut10, Ccdc25, Arhgef19, Zfc3h1, Wdr75, Usp3, Thap2, Nsfl1c,
Alg8, Mcm5, Lars2, Kdm5c, Dcp1b, Chfr, Zscan2, Rbbp5, Gtf3c5, Cfl1, Arnt, Wbp1l, Vit, Spag7, Sox5, Rbm12, Pym1, Krr1, Ddit4, Cpne1, Atf4, Pnisr, Nudcd3, Lama1, Lonp1,
Catsperd, Xkr7, Snai3, Lnpep, Knl1, Kdm3a, Gon4l, Spty2d1, Eif5, Scn8a, Vmn1r25, Sirt2, Septin2, Phf5a, Nfkbib, Hdlbp, Auh, Aco2, Trim31, Zfp868, Clba1, Mustn1, Tmem17, Ppp2r2d, Mapk1ip1,
Fbh1, Ankrd16, Wdr46, Pfdn6, Kpna6, Kdsr, Igf1, Dad1, Abhd4, Sf3b4, H3c14, H2ac19, H2ac18, Arcn1, Polr2e, Hspa9, Hmgb1, Hdac9, Cox20, Cep43, Abraxas2, Nr4a3, Hcfc1, Zfp747, Rps19,
Nup153, Glipr1, Pcbp1, Pank4, Kmt2b, Cd164, Ccar1, Aebp2, Tmed10, Gorasp2, Ddb1, Cdk12, Usp21, Tcp11l1, Nars1, Mtx1, Mettl16, Exd2, Dnajc30, Cpeb4, Bud23, Zfp341, Klhdc4, Cfap74, Trnau1ap,
Thap4, Klf7, Hnrnpm, Cln3, Atg4b, Ago1, Usp32, Trp53rka, Safb2, Safb, Pdia4, Ccdc171, Ydjc, Kat2a, Kansl1, Ipo8, Epc2, Ccdc116, U2surp, Tceanc, Wasl, Opa1, Git2, Actr3, Tnrc18,
Dnaja1, Ccdc107, Ubn2, Slc16a13, Hemk2, Eef1akmt1, Psmd8, Llgl1, Islr2, Gm13290, Gm13289, Gm13288, Gm13285, Fam8a1, Ints15, Cox19, Champ1, C2cd2l, Rpl34-ps1, Rpl34, Ppp3r1, H3f3a, Zfand3, Trp53rkb, Srcap,
Polr3e, H3c2, H2bc4, H2ac6, Dnlz, Cdiptos, Cdipt, Atf3, Sumf2, Shroom3, Ndufa12, Gigyf2, Tagap1, Srsf7, Rps7, Podxl, Hnrnpdl, Enoph1, Spdye4b, Rbak, Mnt, Clcn5, Zbtb17, Vwf, Ttc17,
Tango2, Snap25, Rpl28, Nup50, Mt1, Lsm12, Iqsec3, Exoc5, Arvcf, Ap5m1, Vps51, Sh3gl1, Rpe, Map2k6, Fbxl3, Fam193a, Brpf3, Usp36, Srsf1, Setd4, Os9, Mtus1, Mpc2, Maml1, Gale,
Dcaf6, Atp5mc3, Aars2, Use1, Seh1l, Mterf1b, Gtf2h3, Eif2b1, Adprs, Ppp1r7, Pask, Oxa1l, Mettl9, Lims2, Atad2b, Triap1, Rbm34, Ncs1, Kifc1, Haus1, Gatc, Atp5f1a, Zfp318, Yars1, Terf1,
Tars2, S100pbp, Ndufv3, Zzef1, Zfp213, Wdr25, Wars1, Tmeff1, Stx18, Klhl20, Insyn2b, Insig1, Cyb5d2, Ccdc117, Wwp1, Sympk, Imp3, H1f2, Gpatch8, Foxa3, Fbxo28, Dlx5, Ssbp2, Mrpl24, Ireb2,
Gpbp1l1, Fem1a, Washc3, Smarcc2, Serbp1, Oard1, Nr4a2, Nfya, Kras, Chchd5, Rab23, Mob1b, Ino80b, Cnot10, Cltc, Chlsn, Ubxn8, Tob2, Rpl21, Golph3, Ubash3b, Tmem217, Tbc1d22b, Swsap1, Specc1,
Ppip5k2, Mief1, Gin1, Gaa, Dot1l, Tbc1d7, Srsf6, Rpl10a, Ppp1ccb, Ppp1cc, Eps15l1, Pde4b, Mrps7, Kcnn2, Ifitm7, Gga3, Bmerb1, Pafah2, Nup54, Nfe2l1, Naca, Med17, Magi1, Hspa4, H2bc7,
H2ac7, Gipc1, Gemin7, Dmwd, Dennd4a, Wsb1, Tmed2, Pbld2, Mfn2, Hnrnph3, Drc8, Ddost, Ube3c, Ppp1r15b, Mrpl30, Mitd1, Mios, Lyrm7, H3c11, Gpbp1, Cpsf4l, Cdc34, Ccdc142, Tpk1, Thrap3,
Thap1, Sec13, Med28, Ep400, Cdk7, Pdap1, Nabp1, Eef1a1, Coq9, Ciapin1, Bud31, Tut7, Tbrg4, Sulf1, Lig4, Kmt2c, H2ac21, H2ac20, E4f1, Dhx30, Abhd13, Rtf2, Eif3f, Tfdp1, Swap70,
Snrpa1, Sars2, Rpl18a, Prrc2a, Mrps12, Marchf7, Fzd10, Atp1b3, Dnaaf10, Wbp11, Rad23a, Pxk, Pno1, Pdk1, Kifc5b, Gadd45g, Caprin2, BC049715, Zfp433, Wipf2, Thumpd3, Mrps18c, Hnrnpab, Helq, H2bc12,
H2ac12, Cd200l1, Gm32687, Zfp689, Zfp119b, Ybx1, Tob1, Samd4b, Rbpj, Ppp3cb, Polq, Pofut2, Mrpl11, Map4k4, Ippk, Gmfg, Siral2, Coq5, Cacnb4, Bet1, Arhgdia, Anapc1, Actr10, Zfp113, Zdhhc16,
Rnf40, Lsm14a, Fnbp4, Exosc1, Dapk3, Cfap119, Zfp180, Rnf26, Rmnd1, Fntb, Dcph1, Camta2, Zfand1, Timm17b, Sumf1, Pqbp1, Ilf3, Dtwd2, Csnk2a1, Sltm, Rufy1, Fbxo15, Zzz3, Spout1, Scaf11,
Mrps18a, Mrpl38, Ints7, Dtl, Ift38, 1700037C18Rik, Zbtb16, Tubgcp5, Spc24, Snx12, Plac1, Sack1d, Adprh, Zfp11, Tm9sf4, Rnf24, Nyx, Mmaa, Med23, Zfat, Ttc3, Tsnaxip1, Trim65, Rps24, Ranbp10,
Pigp, Pemt, Nmt1, Gm6712, Ccdc61, Bloc1s1, Wipi2, Srrt, Sap18b, Sap18, Mthfsl, Ikbkg, Fam3a, Ddit3, Atf7ip, Mthfs, Marchf5, Cpeb3, Copz1, Bms1, Yod1, Uba52, Taf8, Psmd3, Ints12,
Gstcd, Ganab, Eif4ebp1, Dennd2c, Cpd, Wrap73, Trpm7, Tmem203, Sucla2, Ndufs3, Ndor1, Kbtbd4, Hsf1, Fyco1, Clpb, Bop1, Arid4a, Alyref2, Akap19, Zcwpw1, Vps13d, Tomm70a, Sfswap, Nup188, Mepce,
Dolk, Dido1, Rps27l, Ptgfrn, Nmnat1, Lzic, Ist1, Bloc1s5, Wdpcp, Tapt1, Mdh1, Gatad2b, Armc5, Zfp696, Taco1, Srfbp1, Sart1, Phkb, Itfg1, Impdh2, Ikzf5, Acadsb, Ulk2, Tinf2, Siah1b,
Rbm39, Maz, Luc7l, Clptm1, Cep135, Atp5mj, Zfp978, Zfp668, Zfp646, Tsnax, Slbp, Mrpl1, Large1, Eif1ax, Dyrk2, Zfp119a, Ttll13, Scaf8, Kifbp, Ddx17, Yeats4, Rpl27, Prmt5, Ndufaf7, Micu2,
Htra2, Cep250, Cebpz, Arhgef12, Rps5, N4bp2l2, Lin7c, Zfp830, Srek1ip1, Sbno1, Gm13279, Gm13278, Etv6, Eci1, Dars1, Cwc27, Cct6b, C87436, Atp6v0c, Shoc2, Rpl22, Rac1, Ndufs4, Deptor, Bbip1,
Pts, Nrf1, Mkrn1, Dnajc11, Ccnyl1, Slc39a14, Pde7a, Ogt, Jtb, H4f16, Casp2, Nrdc, Itm2b, Gar1, Dnajc10, Bclaf1, Zcchc8, Tcf25, Mtmr10, Mrpl35, Spred1, H4c3, Ror1, Hnrnph1, Gnb2,
Uchl5, Rpl35a, Ro60, Iqcg, Csrnp2, Rarres2, Ncapg2, Tmem65, Slc35b4, Lrrc57, Haus2, Ctcf, Cbl, Mkln1, Styxl1, Pccb, Mdh2, Cep95, Trim27, Btbd7, Arl2bp, Tmem132a, H4c11, Tef, Ddx23

Factor: Sox17 (SRY (sex determining region Y)-box 17)
